# YPEL2

Organism: Homo sapiens
Source: miEAA, miRTarBase mature

microRNAs (36):
hsa-miR-1233-5p hsa-miR-1273h-5p hsa-miR-149-3p hsa-miR-30b-3p hsa-miR-320a-3p hsa-miR-335-5p hsa-miR-3605-5p hsa-miR-3689a-3p hsa-miR-3689b-3p hsa-miR-3689c hsa-miR-4252 hsa-miR-4426 hsa-miR-4647 hsa-miR-4662b hsa-miR-4728-5p hsa-miR-4786-3p hsa-miR-548aa hsa-miR-548ap-3p hsa-miR-548as-3p hsa-miR-548at-3p hsa-miR-548ay-3p hsa-miR-548t-3p hsa-miR-662 hsa-miR-671-5p hsa-miR-6756-5p
hsa-miR-6766-5p hsa-miR-6778-5p hsa-miR-6779-5p hsa-miR-6780a-5p hsa-miR-6785-5p hsa-miR-6799-5p hsa-miR-6823-5p hsa-miR-6883-5p hsa-miR-6894-5p hsa-miR-7106-5p hsa-miR-937-5p
